Disease: hereditary multiple exostoses
Species: Rattus norvegicus
Database: Alliance of Genome Resources disease annotations
Description: An exostosis that has material basis in a mutation on the genes EXT1, EXT2 and EXT3 which results in multiple bony spurs throughout a child's growth.
Identifier: DOID:206
Synonyms: Bessel-Hagen disease; diaphyseal aclasis; Familial Exostoses; Familial Exostosis; Hereditary Deforming Chondrodysplasia; Hereditary Deforming Chondrodysplasias
Parent terms: is a autosomal dominant disease; is a exostosis; is a Osteochondromatosis; is a Hereditary Neoplastic Syndromes
Child terms with annotated genes: chondrodysplasia Blomstrand type (1); metachondromatosis (1)
Evidence codes: IEA electronic annotation

Associated genes (4):
- Ext1 (exostosin glycosyltransferase 1): implicated via orthology, IEA based on EXT1 (Hsa), Ext1 (Mmu), rib-1 (Cel)
- Ext2 (exostosin glycosyltransferase 2): implicated via orthology, IEA based on Ext2 (Mmu), ext2 (Dre)
- Extl1 (exostosin-like glycosyltransferase 1): implicated via orthology, IEA based on rib-1 (Cel)
- Extl3 (exostosin-like glycosyltransferase 3): implicated via orthology, IEA based on rib-2 (Cel)

Further genes annotated to more specific terms (2):
Pth1r, Ptpn11
